Phenotype: normal transcription during cellular response to hydroxyurea
Species: Schizosaccharomyces pombe
Database: PomBase single-locus phenotype annotations
Description: A cellular process phenotype observed in the vegetative growth phase of the life cycle in which transcription occurs to a normal (i.e. indistinguishable from wild type) extent during a cellular response to hydroxyurea. All genes, or a specific subset of genes, may be measured.
Identifier: FYPO:0006762
Synonyms: normal transcription during cellular response to HU; normal transcription during cellular response to hydroxyurea during vegetative growth; normal transcription in response to hydroxyurea
Parent terms: is a normal transcription during vegetative growth

Genes whose perturbation gives this phenotype (1):
- cig2 (G1/S-specific B-type cyclin Cig2): cig2delta-147--44 (partial_nucleotide_deletion, Not assayed or wild type, transcript expression level) PMID:11781565
